Inh L5-6 SST C4orf26 - Brain
Homo sapiens, Enrichr library HuBMAP ASCTplusB augmented 2022

Set type: marker genes of a cell type
Resource: https://hubmapconsortium.github.io/ccf-asct-reporter/

Genes (103):
- ABAT (4-aminobutyrate aminotransferase)
- ADAMTS20 (ADAM metallopeptidase with thrombospondin type 1 motif 20)
- ADCYAP1R1 (ADCYAP receptor type I)
- AKAP6 (A-kinase anchoring protein 6)
- ALDH5A1 (aldehyde dehydrogenase 5 family member A1)
- ANK2 (ankyrin 2)
- APCDD1 (APC down-regulated 1)
- ARHGEF9 (Cdc42 guanine nucleotide exchange factor 9)
- ATP13A4 (ATPase 13A4)
- C14orf132 (chromosome 14 open reading frame 132)
- C3orf70 (chromosome 3 open reading frame 70)
- CADM3 (cell adhesion molecule 3)
- CALY (calcyon neuron specific vesicular protein)
- CAMK1G (calcium/calmodulin dependent protein kinase IG)
- CASTOR3P (CASTOR family member 3, pseudogene)
- CCKBR (cholecystokinin B receptor)
- CDH20 (cadherin 20)
- CDO1 (cysteine dioxygenase type 1)
- CHRNB2 (cholinergic receptor nicotinic beta 2 subunit)
- CLASP2 (cytoplasmic linker associated protein 2)
- CNTFR (ciliary neurotrophic factor receptor)
- CPE (carboxypeptidase E)
- CRB2 (crumbs cell polarity complex component 2)
- CSPG5 (chondroitin sulfate proteoglycan 5)
- CYFIP2 (cytoplasmic FMR1 interacting protein 2)
- CYP7B1 (cytochrome P450 family 7 subfamily B member 1)
- DBX2 (developing brain homeobox 2)
- DCLK1 (doublecortin like kinase 1)
- DCLK2 (doublecortin like kinase 2)
- DISP3 (dispatched RND transporter family member 3)
- DNAAF9 (dynein axonemal assembly factor 9)
- DPYSL2 (dihydropyrimidinase like 2)
- DRD1 (dopamine receptor D1)
- DTX1 (deltex E3 ubiquitin ligase 1)
- EDNRB (endothelin receptor type B)
- ENKUR (enkurin, TRPC channel interacting protein)
- EPHB1 (EPH receptor B1)
- FAM171B (family with sequence similarity 171 member B)
- FAM181A (family with sequence similarity 181 member A)
- FLRT1 (fibronectin leucine rich transmembrane protein 1)
- FNDC5 (fibronectin type III domain containing 5)
- GALNT8 (polypeptide N-acetylgalactosaminyltransferase 8)
- GRIK4 (glutamate ionotropic receptor kainate type subunit 4)
- GRIK5 (glutamate ionotropic receptor kainate type subunit 5)
- HMGCLL1 (3-hydroxy-3-methylglutaryl-CoA lyase like 1)
- ID4 (inhibitor of DNA binding 4)
- KBTBD11 (kelch repeat and BTB domain containing 11)
- KCNN3 (potassium calcium-activated channel subfamily N member 3)
- KIF1B (kinesin family member 1B)
- LIX1 (limb and CNS expressed 1)
- LRRC55 (leucine rich repeat containing 55)
- LRRN1 (leucine rich repeat neuronal 1)
- MAP2 (microtubule associated protein 2)
- MAP6 (microtubule associated protein 6)
- MAPK10 (mitogen-activated protein kinase 10)
- MAPK4 (mitogen-activated protein kinase 4)
- MEGF10 (multiple EGF like domains 10)
- MGAT3 (beta-1,4-mannosyl-glycoprotein 4-beta-N-acetylglucosaminyltransferase)
- NAP1L2 (nucleosome assembly protein 1 like 2)
- NAP1L3 (nucleosome assembly protein 1 like 3)
- NCAN (neurocan)
- NKD1 (NKD inhibitor of Wnt signaling pathway 1)
- NLGN3 (neuroligin 3)
- NPAS3 (neuronal PAS domain protein 3)
- PCDHB15 (protocadherin beta 15)
- PCDHB4 (protocadherin beta 4)
- PCP4 (Purkinje cell protein 4)
- PCP4L1 (Purkinje cell protein 4 like 1)
- PENK (proenkephalin)
- PHYHIPL (phytanoyl-CoA 2-hydroxylase interacting protein like)
- PITPNC1 (phosphatidylinositol transfer protein cytoplasmic 1)
- PKMP3 (pyruvate kinase M1/2 pseudogene 3)
- PLPPR1 (phospholipid phosphatase related 1)
- PLXNC1 (plexin C1)
- PPM1L (protein phosphatase, Mg2+/Mn2+ dependent 1L)
- PPP1R1A (protein phosphatase 1 regulatory inhibitor subunit 1A)
- PSD (pleckstrin and Sec7 domain containing)
- PSD2 (pleckstrin and Sec7 domain containing 2)
- RFX4 (regulatory factor X4)
- RGS8 (regulator of G protein signaling 8)
- RIT2 (Ras like without CAAX 2)
- RUFY3 (RUN and FYVE domain containing 3)
- S1PR1 (sphingosine-1-phosphate receptor 1)
- SALL2 (spalt like transcription factor 2)
- SCG3 (secretogranin III)
- SLC1A2 (solute carrier family 1 member 2)
- SLC24A3 (solute carrier family 24 member 3)
- SLC32A1 (solute carrier family 32 member 1)
- SNN (stannin)
- SORCS2 (sortilin related VPS10 domain containing receptor 2)
- SPON1 (spondin 1)
- STOX1 (storkhead box 1)
- SYNDIG1L (synapse differentiation inducing 1 like)
- SYNPR (synaptoporin)
- TAC1 (tachykinin precursor 1)
- TECTA (tectorin alpha)
- THBS4 (thrombospondin 4)
- TRIL (TLR4 interactor with leucine rich repeats)
- TRIM2 (tripartite motif containing 2)
- TSPOAP1 (TSPO associated protein 1)
- UBE2QL1 (ubiquitin conjugating enzyme E2 QL1)
- WASF3 (WASP family member 3)
- ZCCHC12 (zinc finger CCHC-type containing 12)
